Organism: Xenopus laevis
Source: Gene Ontology annotations
Aspect: biological process
Evidence codes: IDA direct assay; IEA electronic annotation; IMP mutant phenotype

Genes annotated directly (5):
- ccno.L (cyclin O L homeolog): acts upstream of or within, IMP PMID:24747639; IEA
- ccno.S (cyclin O S homeolog): acts upstream of or within, IMP PMID:24747639; IEA
- e2f4.S (E2F transcription factor 4 S homeolog): acts upstream of or within, IMP PMID:24934224
- foxj1.L (forkhead box J1 L homeolog): involved in, IMP PMID:31884020
- mcidas.S: acts upstream of or within, IDA PMID:22231168; IDA PMID:24934224

Further genes annotated to more specific terms (3):
ccdc78.S, cep152.L, plk4.L

GO term: multi-ciliated epithelial cell differentiation
The process in which a relatively unspecialized cell acquires the specialized features of a multi-ciliated epithelial cell.
Identifier: GO:1903251
Parent terms: is a columnar/cuboidal epithelial cell differentiation
Child terms with annotated genes: de novo centriole assembly involved in multi-ciliated epithelial cell differentiation (3)
